GO term: oxidoreductase activity, acting on diphenols and related substances as donors, oxygen as acceptor
Species: Rattus norvegicus
Database: Gene Ontology annotations
Description: Catalysis of an oxidation-reduction (redox) reaction in which a diphenol, or related compound, acts as a hydrogen or electron donor and reduces oxygen.
Identifier: GO:0016682
Parent terms: is a oxidoreductase activity, acting on diphenols and related substances as donors
Aspect: molecular function
Evidence codes: ISO sequence orthology

Shown not to apply (1):
- Lacc1 (laccase domain containing 1): enables, ISO
